GO term: ubiquitin-like modifier activating enzyme activity
Species: Xenopus tropicalis
Database: Gene Ontology annotations
Description: Catalysis of the activation of small proteins, such as ubiquitin or ubiquitin-like proteins, through the formation of an ATP-dependent high-energy thiolester bond.
Identifier: GO:0008641
Parent terms: is a ligase activity, forming carbon-sulfur bonds; is a catalytic activity, acting on a protein; is a ATP-dependent activity
Child terms with annotated genes: ubiquitin activating enzyme activity (2); Atg12 activating enzyme activity (1); Atg8 activating enzyme activity (1); FAT10 activating enzyme activity (1); NEDD8 activating enzyme activity (2); SUMO activating enzyme activity (2); URM1 activating enzyme activity (1); UFM1 activating enzyme activity (1)
Aspect: molecular function
Evidence codes: IEA electronic annotation

Genes annotated directly: enables, IEA (9):
- atg7 (autophagy related 7)
- mocs3 (molybdenum cofactor synthesis 3)
- nae1 (NEDD8 activating enzyme E1 subunit 1)
- sae1 (SUMO1 activating enzyme subunit 1)
- uba1 (ubiquitin like modifier activating enzyme 1)
- uba2 (ubiquitin like modifier activating enzyme 2)
- uba3 (ubiquitin like modifier activating enzyme 3)
- uba5 (ubiquitin like modifier activating enzyme 5)
- uba6 (ubiquitin-like modifier activating enzyme 6)
